Organism: Mus musculus
Source: Enrichr library MGI Mammalian Phenotype Level 4 2024
Set type: genes associated with a phenotype
Resource: http://www.informatics.jax.org/

Genes (12):
Bnc2, Dlx5, Dlx6, Ednra, Eya1, Fign, Foxc2, Gsc, Mn1, Pax9, Sim2, Sox11

Gene set: Abnormal Pterygoid Process Morphology MP:0004452
